Organism: Mus musculus
Source: MSigDB 2026.2.Mm, GO cellular component

Members (92):
Septin2, Eps15, Opn1sw, Gpr157, Guca1a, Cnga4, Evc, Mosmo, Ceacam1, Ffar4, Mc4r, Smo, Gpr37l1, Gnat2, Cys1, Micall1, Umod, Prph, Ehd1, Tmem231, Drd1, Bbs7, Tas2r108, Snap29, Cnga1,
Rab8a, Shank3, Prcd, Ptch2, Cd24a, Bbs2, Bbip1, Pde6h, Txndc15, Tspear, Mchr1, Gnal, Ttc8, Slc9c1, Opn1mw, Grk2, Gngt2, Gpi1, Gucy2d, Rho, Iqce, Bbs5, Ptch1, Cnga2, Gpr161,
Tmem67, Scnn1a, Drd5, Shank2, Gnb3, Cask, Pkd2, Pkd1l1, Gpr88, Mxra8, Bbs4, Cngb1, Sstr3, Bbs9, Arl13b, Smim27, Evc2, Gucy2f, Pde6b, Ank3, Arl13a, Gucy2e, Pde6c, Pde6a, Cdhr1,
Gpr45, Efcab7, Ift46, Bbs1, Prom2, Pde6g, Phlpp2, Prom1, Pkd2l1, Tmem17, Gnb1, Arl6, Drd2, Adcy3, Cltb, Rom1, Ehd3

Gene set: GOCC_CILIARY_MEMBRANE
ciliary membrane
Exact source: GO:0060170
